Organism: Homo sapiens
Source: Enrichr library BioPlanet 2019
Set type: genes taking part in a curated pathway
Resource: https://tripod.nih.gov/bioplanet/

Genes (432):
OR7G1, OR10H5, OR2C1, OR6C2, OR1F12P, OR51A4, OR51A2, OR52B4, OR2C3, OR2L13, OR52E4, OR52D1, OR1D4, OR1Q1, OR8B8, OR4K13, CALML6, OR5M10, OR8U3, OR1L3, OR7A10, OR4K15, OR4S2, OR4M2, CALM1,
OR1N2, OR6Q1, OR4C6, OR13A1, OR2T8, OR4D9, OR13D1, OR2AK2, OR5AU1, OR4K17, OR52A4P, OR1B1, OR5AP2, OR56B4, OR6J1, OR2T7, GRK3, OR4F3, OR56B1, OR2AG1, OR10Q1, OR4F6, OR4A16, OR4N5, OR51D1,
OR6A2, CAMK2B, OR51L1, OR5H1, OR10P1, OR2W5, OR10G6, OR10S1, OR1M1, OR52M1, OR5D14, OR5T2, OR7A5, OR5K3, OR11G2, OR4P4, OR56A5, OR2L3, OR5B2, OR9G4, GUCA1C, OR2W1, OR52I2, OR6C76, OR14K1,
CALM3, OR1C1, OR2F1, OR1D5, OR10R2, OR2A4, OR2S2, OR5I1, OR56A3, OR4A5, OR6C1, OR2V2, OR2B2, OR2H1, OR1L8, OR2H2, CLCA2, OR9Q2, OR4K1, OR2T29, OR1E1, OR13C9, OR1I1, OR4C5, OR5J2,
OR4K5, OR2K2, OR5H15, OR2M3, OR13F1, OR2T5, OR13H1, OR10K2, OR1A2, OR52H1, OR1L6, OR6C6, OR8G2P, OR10T2, OR2Y1, OR2D2, OR1S1, OR2G2, OR52N2, OR2B3, OR3A1, OR2AE1, OR8D2, OR5M9, OR4S1,
OR3A3, OR6C68, OR4D2, OR2AG2, OR13C2, OR10G7, OR11L1, OR10H1, OR52A5, OR1K1, OR52L1, OR2B6, OR52W1, OR5AN1, OR4C45, OR8H3, OR2T27, CAMK2G, OR2M5, OR6M1, OR4C13, CALML5, OR10A3, OR1J2, OR5D13,
OR3A4P, CAMK2D, OR52E8, OR1J1, OR8H2, OR10A2, OR10H2, OR7G3, OR11H4, OR56A1, OR2T1, OR6X1, OR52E6, OR2A7, OR9Q1, PRKACA, OR4F21, OR51I2, OR10J6P, CNGA4, OR2T12, OR10H4, OR4C3, OR52I1, OR1A1,
OR8D1, OR2G6, CAMK2A, OR14I1, OR6S1, OR2T2, OR2AT4, OR1J4, OR4A4P, GNAL, OR51Q1, OR4K3, OR4E1, OR2AP1, CALM2, OR52K2, OR6C65, OR5D18, ARRB2, OR6F1, OR6B3, OR2L5, OR9K2, OR4A15, OR2M4,
OR8S1, OR2Z1, OR5L1, OR2M7, OR5M1, OR5AS1, OR5T3, OR5T1, OR8B12, OR6C74, OR11H6, OR10J5, OR52J3, OR2T11, OR52A1, OR14C36, GNGT1, OR8H1, OR5M11, OR4L1, OR9A2, OR13C5, OR8K3, OR2AJ1, OR10G4,
OR8B3, OR10AG1, OR4Q3, OR51H1, OR4C16, OR7C1, OR51J1, OR52N4, OR5D16, CALML3, OR2B8, OR13C4, OR8J3, OR10AD1, OR1G1, OR10G8, OR5H14, CNGA3, OR2A5, OR4C11, OR13C3, OR4E2, OR51I1, OR14A16, OR4K14,
OR6P1, GNB1, OR52K1, OR10G9, OR2J2, OR5AR1, OR11H1, OR4D11, OR2J1, OR51E2, OR51B6, OR8A1, OR4D10, OR4M1, OR52B6, OR2A12, CLCA1, GUCY2D, OR8U1, OR4F5, OR10W1, OR6C4, OR6K2, OR6C75, OR51T1,
OR10H3, OR2T6, OR13C8, OR8G5, OR4K2, OR5C1, OR52B2, OR4F15, OR4X1, OR2T35, OR10Z1, OR5K1, OR51G1, OR6T1, OR2I1, OR10J1, OR6C70, OR8B4, OR4F4, OR4B1, OR5B21, OR4D6, OR1P1, OR5P2, OR56A4,
OR2T10, OR2D3, OR9I1, OR1E2, OR6B2, OR7G2, OR51A7, OR7A17, OR10A4, OR14J1, OR6C3, OR8D4, OR51F2, OR3A2, OR10C1, OR1F1, OR51S1, OR8G1, OR10A5, ADCY3, OR51B4, OR12D2, OR4F16, OR5B3, OR2A25,
OR1L1, OR2L8, PDE1C, OR13J1, OR14A2, OR5V1, OR52N5, OR4Q2, OR2G3, PRKX, CLCA4, OR5M3, OR13G1, OR10A6, OR4A8, OR10J3, OR4X2, OR51V1, OR52N1, OR2B11, OR10A7, OR2L2, OR51M1, OR2T33, OR5H6,
OR4D5, OR5H2, OR4F17, PRKG1, OR2F2, OR4N4, OR5B12, OR10G2, PRKACB, OR2T3, OR52E2, OR4C12, OR9G1, PRKACG, PRKG2, OR51E1, OR4C15, OR7E24, OR5AK2, OR5L2, OR5F1, PDC, OR9A4, OR4C46, OR1L4,
OR4N2, OR7C2, OR6N1, OR10K1, OR1N1, OR4A47, GUCA1A, OR2V1, OR6K6, OR6V1, CNGB1, OR2M2, OR6N2, OR5M8, OR2T34, GUCA1B, OR4D1, OR52R1, OR2J3, OR51B5, OR5AC2, OR2A1, OR6B1, OR10D4P, OR5K2,
OR51F1, OR2A2, OR2A42, OR2T4, OR8I2, OR1S2, OR10G3, OR8K5, OR5P3, OR7D2, OR5K4, OR8K1, OR8U8, OR6Y1, OR2W3, OR51G2, OR10J4, OR6K3, OR10X1, OR2A14, OR52E5, OR7D4, OR12D3, OR5A2, OR10V1,
OR5B17, OR51B2, OR5A1, OR1D2, OR11A1, OR8J1, OR5W2

Gene set: Olfactory transduction
